GO term: nBAF complex
Species: Bos taurus
Database: Gene Ontology annotations
Description: A SWI/SNF-type complex that is found in post-mitotic neurons, and in human contains actin and proteins encoded by the ARID1A/BAF250A or ARID1B/BAF250B, SMARCD1/BAF60A, SMARCD3/BAF60C, SMARCA2/BRM/BAF190B, SMARCA4/BRG1/BAF190A, SMARCB1/BAF47, SMARCC1/BAF155, SMARCE1/BAF57, SMARCC2/BAF170, DPF1/BAF45B, DPF3/BAF45C, ACTL6B/BAF53B genes. The nBAF complex along with CREST plays a role regulating the activity of genes essential for dendrite growth.
Identifier: GO:0071565
Parent terms: is a SWI/SNF superfamily-type complex
Aspect: cellular component
Evidence codes: IBA biological aspect of ancestor; IEA electronic annotation; ISS sequence or structural similarity

Genes annotated directly (10):
- ACTL6B (actin like 6B): part of, ISS; IEA
- ARID1A (AT-rich interaction domain 1A): part of, IBA
- ARID1B (AT-rich interaction domain 1B): part of, IBA
- SMARCA4 (SWI/SNF related, matrix associated, actin dependent regulator of chromatin, subfamily a, member 4): part of, IEA; ISS
- SMARCB1 (SWI/SNF related, matrix associated, actin dependent regulator of chromatin, subfamily b, member 1): part of, ISS; IBA; IEA
- SMARCC1 (SWI/SNF related, matrix associated, actin dependent regulator of chromatin subfamily c member 1): part of, IBA; IEA
- SMARCC2 (SWI/SNF related, matrix associated, actin dependent regulator of chromatin subfamily c member 2): part of, IEA
- SMARCD1 (SWI/SNF related, matrix associated, actin dependent regulator of chromatin, subfamily d, member 1): part of, IEA; ISS
- SMARCD3 (SWI/SNF related, matrix associated, actin dependent regulator of chromatin, subfamily d, member 3): part of, IEA
- SS18L1 (SS18L1 subunit of BAF chromatin remodeling complex): part of, IEA
